Laticauda crockeri: curated Gene Ontology annotations
Source: UniProt-GOA
Evidence codes: EXP inferred from experiment

extracellular region (cellular component, GO:0005576)
- P10458 (Short neurotoxin C): located in, EXP PMID:3955004
